# TG(16:0/16:0/18:0)[iso3] (HMDB05357)

Organism: Homo sapiens
Source: Enrichr library HMDB Metabolites
Set type: enzymes and proteins linked to a metabolite
Resource: http://www.hmdb.ca/downloads

Genes (19):
- CEL (carboxyl ester lipase)
- CES1 (carboxylesterase 1)
- CPT1A (carnitine palmitoyltransferase 1A)
- CPT1B (carnitine palmitoyltransferase 1B)
- CPT2 (carnitine palmitoyltransferase 2)
- DGAT1 (diacylglycerol O-acyltransferase 1)
- DGAT2 (diacylglycerol O-acyltransferase 2)
- LIPA (lipase A, lysosomal acid type)
- LIPC (lipase C, hepatic type)
- LIPE (lipase E, hormone sensitive type)
- LIPF (lipase F, gastric type)
- LIPG (lipase G, endothelial type)
- LPL (lipoprotein lipase)
- MTTP (microsomal triglyceride transfer protein)
- PNLIP (pancreatic lipase)
- PNLIPRP1 (pancreatic lipase related protein 1)
- PNLIPRP2 (pancreatic lipase related protein 2 (gene/pseudogene))
- PNPLA2 (patatin like domain 2, triacylglycerol lipase)
- PNPLA3 (patatin like domain 3, 1-acylglycerol-3-phosphate O-acyltransferase)
